Organism: Homo sapiens
Source: Rat Genome Database disease ontology annotations
Evidence codes: EXP inferred from experiment; ISO sequence orthology

Genes annotated directly (4):
- GH1 (growth hormone 1): EXP from CTD PMID:1682667
- GNAS (GNAS complex locus): EXP from CTD PMID:11254676
- IGF1 (insulin like growth factor 1): EXP from CTD PMID:1682667
- MAPT (microtubule associated protein tau): ISO PMID:38368872

Disease: acromegaly
A disease of metabolism that has material basis in excessive growth hormone production which results in enlargement located in limb.
Identifier: DOID:2449
Synonyms: Inappropriate GH Secretion Syndrome (Acromegaly); Inappropriate Growth Hormone Secretion Syndrome (Acromegaly); somatotropin hypersecretion syndrome (acromegaly); somatotropin hypersecretion syndromes (acromegaly)
Parent terms: is a hyperpituitarism; is a Endocrine Bone Diseases
